microRNA set: ATP binding (GO:0005524)
Species: Mus musculus
Database: miEAA, GO Annotations indirect mature

microRNAs (289):
mmu-miR-141-3p, mmu-miR-3473c, mmu-miR-431-5p, mmu-let-7a-5p, mmu-miR-149-5p, mmu-miR-467f, mmu-miR-5116, mmu-miR-681, mmu-miR-195a-5p, mmu-miR-881-3p, mmu-miR-377-3p, mmu-miR-148b-3p, mmu-miR-99a-5p, mmu-miR-24-3p, mmu-miR-425-5p, mmu-miR-335-5p, mmu-miR-338-5p, mmu-miR-124-3p, mmu-miR-466b-3p, mmu-miR-466a-3p, mmu-miR-669k-3p, mmu-miR-541-5p, mmu-miR-7013-3p, mmu-miR-344f-3p, mmu-miR-669m-3p,
mmu-miR-741-3p, mmu-miR-350-3p, mmu-miR-329-3p, mmu-miR-1948-3p, mmu-miR-18b-5p, mmu-miR-3968, mmu-miR-1224-5p, mmu-miR-1195, mmu-miR-466m-3p, mmu-miR-10b-5p, mmu-miR-139-5p, mmu-miR-33-3p, mmu-miR-5125, mmu-miR-546, mmu-miR-3074-5p, mmu-miR-466k, mmu-miR-342-5p, mmu-miR-466l-5p, mmu-miR-291b-3p, mmu-miR-3964, mmu-miR-3113-5p, mmu-miR-3102-3p, mmu-miR-5123, mmu-miR-101b-3p, mmu-miR-338-3p,
mmu-miR-106b-5p, mmu-miR-3085-3p, mmu-miR-466e-3p, mmu-miR-3087-3p, mmu-miR-1981-5p, mmu-miR-503-5p, mmu-miR-429-3p, mmu-miR-200c-3p, mmu-miR-693-3p, mmu-miR-181c-5p, mmu-let-7d-5p, mmu-miR-122-5p, mmu-miR-363-5p, mmu-miR-3072-3p, mmu-miR-717, mmu-miR-467b-3p, mmu-miR-31-5p, mmu-miR-465a-5p, mmu-miR-1971, mmu-miR-15a-5p, mmu-miR-200a-3p, mmu-miR-1955-3p, mmu-miR-206-3p, mmu-miR-484, mmu-miR-129-1-3p,
mmu-miR-568, mmu-miR-18a-5p, mmu-miR-875-5p, mmu-miR-28a-5p, mmu-miR-1188-5p, mmu-miR-667-3p, mmu-miR-1912-3p, mmu-miR-17-5p, mmu-miR-30a-5p, mmu-miR-27a-3p, mmu-miR-760-5p, mmu-miR-298-5p, mmu-miR-1b-5p, mmu-miR-223-3p, mmu-miR-374b-5p, mmu-miR-466c-3p, mmu-miR-1251-5p, mmu-miR-98-5p, mmu-miR-375-3p, mmu-miR-669f-3p, mmu-miR-501-3p, mmu-miR-466n-3p, mmu-miR-669b-5p, mmu-miR-1896, mmu-miR-326-3p,
mmu-miR-3067-5p, mmu-miR-1897-5p, mmu-miR-1306-5p, mmu-miR-290a-5p, mmu-miR-34b-5p, mmu-miR-875-3p, mmu-miR-466i-3p, mmu-miR-432, mmu-miR-3057-5p, mmu-miR-340-5p, mmu-miR-668-3p, mmu-miR-467e-3p, mmu-miR-466p-3p, mmu-miR-155-5p, mmu-miR-3082-5p, mmu-miR-1969, mmu-miR-185-5p, mmu-miR-873a-5p, mmu-miR-297c-3p, mmu-miR-467c-3p, mmu-miR-26a-5p, mmu-miR-1955-5p, mmu-miR-3470b, mmu-miR-344g-5p, mmu-miR-709,
mmu-miR-3065-5p, mmu-miR-466f, mmu-miR-330-5p, mmu-miR-466f-3p, mmu-miR-501-5p, mmu-miR-466i-5p, mmu-miR-466j, mmu-miR-669c-3p, mmu-miR-883b-3p, mmu-miR-466h-5p, mmu-miR-687, mmu-miR-335-3p, mmu-miR-692, mmu-miR-3095-3p, mmu-miR-328-3p, mmu-miR-679-5p, mmu-miR-3100-5p, mmu-miR-30c-5p, mmu-miR-743b-5p, mmu-miR-297b-3p, mmu-miR-691, mmu-miR-3099-3p, mmu-miR-712-5p, mmu-miR-467d-3p, mmu-miR-874-3p,
mmu-miR-205-5p, mmu-miR-126a-5p, mmu-miR-466d-3p, mmu-miR-590-3p, mmu-miR-466d-5p, mmu-miR-1968-5p, mmu-miR-450b-5p, mmu-miR-10a-5p, mmu-miR-882, mmu-let-7e-5p, mmu-miR-542-3p, mmu-miR-466f-5p, mmu-miR-384-3p, mmu-miR-7a-5p, mmu-let-7g-5p, mmu-let-7c-5p, mmu-miR-466g, mmu-miR-125b-5p, mmu-miR-543-3p, mmu-miR-1197-3p, mmu-miR-20a-5p, mmu-miR-1946a, mmu-miR-3110-5p, mmu-miR-421-5p, mmu-miR-3473a,
mmu-miR-3089-5p, mmu-miR-669g, mmu-miR-1a-3p, mmu-miR-96-3p, mmu-miR-344d-3p, mmu-miR-451a, mmu-miR-1961, mmu-miR-465c-5p, mmu-miR-1199-5p, mmu-miR-302a-3p, mmu-miR-5101, mmu-miR-383-5p, mmu-miR-9-5p, mmu-miR-142a-5p, mmu-miR-1192, mmu-miR-182-5p, mmu-miR-465b-5p, mmu-let-7b-5p, mmu-miR-883a-5p, mmu-miR-743b-3p, mmu-miR-674-5p, mmu-miR-145a-5p, mmu-miR-369-3p, mmu-miR-466q, mmu-miR-301b-3p,
mmu-miR-3572-3p, mmu-miR-669e-5p, mmu-miR-669h-3p, mmu-miR-200b-3p, mmu-miR-181a-5p, mmu-miR-29b-1-5p, mmu-miR-743a-3p, mmu-miR-669d-5p, mmu-miR-703, mmu-let-7i-5p, mmu-miR-495-3p, mmu-miR-704, mmu-miR-216b-5p, mmu-miR-3097-3p, mmu-miR-144-3p, mmu-let-7f-5p, mmu-miR-320-3p, mmu-miR-362-3p, mmu-miR-1953, mmu-miR-19b-3p, mmu-miR-181d-5p, mmu-miR-331-3p, mmu-miR-133a-3p, mmu-miR-374c-5p, mmu-miR-467g,
mmu-miR-324-3p, mmu-miR-30e-5p, mmu-miR-129-2-3p, mmu-miR-410-3p, mmu-miR-3076-5p, mmu-miR-129-5p, mmu-miR-362-5p, mmu-miR-3473d, mmu-miR-876-5p, mmu-miR-344e-3p, mmu-miR-1960, mmu-miR-214-3p, mmu-miR-136-5p, mmu-miR-152-3p, mmu-miR-758-3p, mmu-miR-29b-3p, mmu-miR-30d-5p, mmu-miR-466l-3p, mmu-miR-378a-3p, mmu-miR-344-3p, mmu-miR-7217-5p, mmu-miR-297a-5p, mmu-miR-804, mmu-miR-450b-3p, mmu-miR-299a-3p,
mmu-miR-665-3p, mmu-miR-7b-5p, mmu-miR-883a-3p, mmu-miR-3071-5p, mmu-miR-150-5p, mmu-miR-466o-3p, mmu-miR-669m-5p, mmu-miR-140-5p, mmu-miR-339-5p, mmu-miR-511-5p, mmu-miR-181b-5p, mmu-miR-466m-5p, mmu-miR-107-3p, mmu-miR-1933-3p, mmu-miR-199a-3p, mmu-miR-345-3p, mmu-miR-686, mmu-miR-33-5p, mmu-miR-1198-5p, mmu-miR-3090-3p, mmu-miR-210-3p, mmu-miR-5135, mmu-miR-3105-3p, mmu-miR-3064-5p, mmu-miR-706,
mmu-miR-664-3p, mmu-miR-3073a-5p, mmu-miR-101a-3p, mmu-miR-292a-5p, mmu-miR-3100-3p, mmu-miR-143-3p, mmu-miR-342-3p, mmu-miR-29c-3p, mmu-miR-344f-5p, mmu-miR-190a-5p, mmu-miR-216a-5p, mmu-miR-466n-5p, mmu-miR-148a-3p, mmu-miR-1892
